swimming behavior
Homo sapiens, Gene Ontology annotations

The response to external or internal stimuli that results in the locomotory process of swimming. Swimming is the self-propelled movement of an organism through the water.

Identifier: GO:0036269
Synonyms: swimming behaviour
Parent terms: is a locomotory behavior
Aspect: biological process
Evidence codes: IEA electronic annotation

Genes annotated directly: involved in, IEA (7):
APP, BACE1, BLOC1S5, BLOC1S6, CASP3, OTOP1, SLC30A4
